Organism: Homo sapiens
Source: DisGeNET, all sources
Class: Disease or Syndrome

Score below 0.1, mostly text-mined (32):
ITIH4, BCL2, TP53, LINC01194, CD40LG, CEACAM5, CEACAM3, CEACAM7, CSF2, ENPEP, MLANA, HLA-A, HLA-G, IFI16, IFNG, IL2, IL7R, MAGEA1, PSG2, PMEL, THBS1, TNF, AIM2, ERVW-1, MAGED4B,
POLDIP3, RTL1, MAGED4, H3P36, ERVK-20, ERVK-18, ERVK-32

Disease: Canarypox (disorder)
UMLS: C0276199
